# Urogenital Abnormalities

Organism: Homo sapiens
Source: Enrichr library GeDiPNet 2023
Set type: genes associated with a disease
Resource: http://gedipnet.bicnirrh.res.in/

Genes (17):
AASS, APC2, CAMK2A, DDX6, FGD1, FSHR, ITGA6, ITGB4, MED12, NF1, NLRP7, PLEC, SAMD9, SUZ12, TGFB2, VWF, WDR37
